# ZNF559 (zinc finger protein 559)

Organism: Homo sapiens
Source: ChEA3 tissue library, brain
Content: genes co-expressed with the factor in samples of this tissue

Co-expressed genes (300):
TBL1XR1 RP11-293A21.2 GPR84 TMEM263 RP11-460G11.2 ANKRD10 RP11-680E19.2 NLGN1 TRIM59 AK3P3 AKR1B15 PON2 NBPF8 RP11-325L12.5 SNRPGP10 MC4R RP11-203I2.2 SRGAP2 RDH16 ADH4 TECRL BTF3P14 SIN3A TBC1D32 MARCKS
SLC35F1 SDCBP GCSAML C3orf70 ARHGAP15 MCOLN3 RAP2C LDHAL6CP SRSF3 TEX56P CYSLTR2 EIF1AY ANKRD20A19P RP1-76C18.1 SMIM22 ARID2 RP11-479O9.3 ATOSA SGCE CAPZA1 RP11-113D6.10 C6orf62 PPP1CB ACSM2A SHLD3
HTN1 ETNK1 ZNF286A HAT1 TLK1 HNRNPH1 RP11-484L7.2 ALPK1 THOC1 NXNL2 RP11-386I23.1 LINC02898 EYS RP11-381E24.4 TMEM33 ZNF85 RP11-453N18.1 EFCAB3 TFPI IGDCC4 SCART1 ZNF559-ZNF177 TIGD1 EYA3 PTPRZ1
EPPIN PTPRG STXBP4 SRSF6 AP002962.1 MCTP2 SLX4IP GADL1 PTPN7 HSPA8P19 SRGAP2B FNIP1 ARL6IP1 GAD1 CSNK1A1 DCLRE1C AL365202.1 HTN3 KLHL28 ABCC9 SLC30A2 APOL4 TPH2 LCLAT1 AEBP2
ACSM2B PARP15 SRGAP2C NEURL3 NFIA ARHGAP12 XRRA1 DYNAP MTPAP CFAP69 SLC22A25 G6PC1 ZC3H11D VNN3P C9orf72 GPATCH2 ASB4 RP11-749H20.3 NBPF14 CYSLTR1 HTRA4 WTAP EIF4E MAPK1IP1L HMGB1
POGZ CACNB2 SULT1C5P RP1-66H9.1 OPHN1 GSG1 KCNE4 FAM106A FYB2 SLC34A2 SLC22A2 RPS20P15 TASL AASS ZNF624 VTA1 PCMTD1 WIPF3 C8orf34 FSD2 REXO1L1P WFDC11 ASPM NUSAP1 PLG
ZNF638 NHSL1 RP11-268I9.1 TRAPPC3L TCF4 SOX4 HDAC9 NNT POTEC SLFN12L CHD9 CASP14 ZNF518B ITGB8 ADGRE2 SSR1 RP11-74M13.4 TMPRSS4 WDR19 NIBAN3 LYL1 RP11-153M7.3 TMEM182 TRIM26 ZNF292
ZNF660 PGGT1B RP11-1070B7.3 RP11-9J18.1 TCAF2 SAR1A RP11-67H24.1 ECI2 MELK DPYSL2 AC008072.1 RP11-96A1.4 ABO ASB3 RP11-12A20.7 RP4-635E18.9 CALM2 LHFPL5 RP11-572P18.1 MORC4 DBI IGFL4 KANSL1L TRBV5-4 TNFRSF9
CDH26 DELEC1 COL4A3 MPPED2 ATP10B ZNF471 MDM4 INSL6 SEPTIN7 PATE4 CTD-2554C21.2 TCF23 TMPRSS5 ARF6 STON2 ZNF510 AC022182.2 SYCP1 NUP107 SFTPB CBX3P3 GHC-210E9.2 CDC42BPA RFTN2 RP11-630D6.1
GRPEL2 VDAC3 FABP2 NDC80 GSKIP PRRG4 BAZ2B HSD17B2 AC008565.1 RPS4XP5 C3orf49 SACK1E PTEN TIGIT CCDC90B FAM76A BNIP2 SEMA5A CTC-421K24.1 PDS5B PHLDA1 KLF8 SFT2D2 PDE6A SET
RP5-1021I20.4 CYP4F11 CRB1 RND3 FAM171B ABCA1 OPRM1 ORC4 ADNP WHAMMP3 DNAJB7 RP11-568K15.1 LY9 TMEM212 CTCFL ZNF28 IGFL2 STMN1 AL022345.10 SGO2 CARMIL1 FMO5 TMEM236 RP11-526A4.1 SALL3
ASTN2 TOR1AIP2 KIR3DX1 HPSE HSPE1-MOB4 PRPF39 KIF20B TEX35 MPHOSPH9 ZNF410 ADGRD1 PIAS1 EFHC1 SPATA6L KRT17P5 ERVW-1 RP11-401N16.2 EXO1 PRKD3 UBA6 ZNF670-ZNF695 GNAI3 PUM2 KIF6 HELB
